Organism: Macaca mulatta
Source: Gene Ontology annotations
Aspect: biological process
Evidence codes: IEA electronic annotation

Genes annotated directly (2):
- ATP6AP2 (ATPase H+ transporting accessory protein 2): involved in, IEA
- LUM (lumican): involved in, IEA

GO term: positive regulation of transforming growth factor beta1 production
Any process that activates or increases the frequency, rate, or extent of production of transforming growth factor-beta1.
Identifier: GO:0032914
Synonyms: positive regulation of TGF-B1 production; positive regulation of TGFB1 production; up regulation of transforming growth factor-beta1 production; up-regulation of transforming growth factor-beta1 production; upregulation of transforming growth factor-beta1 production
Parent terms: is a regulation of transforming growth factor beta1 production; is a positive regulation of transforming growth factor beta production
Regulates: positively regulates transforming growth factor beta1 production
